Organism: Caenorhabditis elegans
Source: WormEnrichr library Pfam Domains 2019
Set type: genes whose proteins contain a domain or belong to a family

Genes (9):
ndx-3, ndx-2, ndx-7, ndx-4, dcap-2, ndx-8, ndx-1, ndx-9, ndx-6

Gene list: NUDIX
